# 17947471-Table1

Organism: Homo sapiens
Source: Harmonizome dataset GeneSigDB Published Gene Signatures
Set type: PubMedID
Association: gene-PubMedID associations by PubMedID of publication reporting gene signature
Measurement: association by data aggregation

Genes (46):
ADGRG1, ARNT, ATP6V0C, BAG6, BCAP31, BCL2, CALML5, CARS2, CELSR2, CNPPD1, DBNDD2, DNALI1, DOK1, ELOVL2, ERBB2, ESR1, FADS1, GAMT, GASK1B, GRB7, HLA-B, IFI27, IGF1R, IL6ST, IRS1,
KRT7, MAPT, NPY1R, OFD1, OSBPL1A, PAX4, PGAP3, PGGHG, PITPNC1, RASGRP1, RPL19, RPN1, RSRP1, SAV1, SCUBE2, SGK3, STC2, SUB1, TFRC, TMCO1, UTP25

Study: PMID:17947471
Link: http://genesigdb.org/genesigdb/signaturedetail.jsp?signatureId=17947471-Table1
